# CDX2 human tf ARCHS4 coexpression

Organism: Homo sapiens
Source: Enrichr library ARCHS4 TFs Coexp
Set type: genes whose expression correlates most with the named gene across public RNA-seq samples
Resource: http://amp.pharm.mssm.edu/archs4

Genes (299):
CYP2C18, PCK2, PBLD, INAVA, HPGD, MYO15B, HNF4A, CA4, PRSS8, PLA2G2A, ACSL5, SLC67A1, AHCYL2, CLCA1, EPS8L2, AQP8, ESRRA, ELMO3, CTNND1, NAALADL1, TSPAN8, ERN2, ISX, NXPE2, BCL2L15,
TM6SF2, ERBB3, CKMT1B, MYH14, LRRC31, FAM3B, RETSAT, FUT6, UGT2A3, GPT, PLEKHG6, DGAT1, TPRN, CLDN4, TJP3, GCNT3, HDHD3, SLC6A19, SMPD3, TST, ARL14, VILL, EPCAM, UNC5CL, STAP2,
LRRC66, PTPRH, NBL1, CREB3L3, TDP2, ACADS, URAD, KCNJ13, AMN, ENPP7, MEP1A, SUCLG2, REP15, GNA11, BAIAP2L2, MST1R, SLC26A3, GPR15LG, UGT2B17, NXPE1, GGT6, ST6GALNAC1, DUOX2, RBM47, ENTPD5,
SPINK4, MUC2, MYO7B, DEFA6, TMPRSS2, RETNLB, JCHAIN, AKR7A3, SELENBP1, C17orf78, MOGAT2, ANKS4B, DEFA5, ITM2C, MUC17, FXYD3, OLFM4, CXCL14, SLC17A4, EPS8L3, AGR2, NR1I2, BTNL3, KLF5, GUCY2C,
REG3A, ADAMDEC1, MGAM, ATP10B, SACK1E, CNNM4, MS4A12, RBP2, CEACAM1, CCL15-CCL14, NHERF4, SLC5A9, CLCA4, DHRS11, APOA4, CGN, C11orf86, SELENOP, TRIM31, ITLN2, TRIM15, PYY, MUC3A, MVP, ETHE1,
MYO1D, ABHD17C, TMEM54, BNIP5, USH1C, ITLN1, KCNK5, MUC12, TMEM253, SLC39A5, CDHR2, LAD1, ST14, IL17RE, DSG2, TM4SF20, IGKV2-30, HSD17B11, CHP2, LLGL2, IGKV3D-11, CDH17, B3GALT5, GMDS, MISP,
ERICH4, POF1B, TMEM238L, GUCA2A, SMIM22, C1QTNF12, ALDOB, PLCB3, SLC44A4, ADTRP, CBLC, ADH1C, MICALL2, SLC7A9, IHH, CLDN15, CALML4, CES2, PIGR, CLRN3, IGHA1, CASP5, FUT3, HNF4G, XDH,
GIPC2, NOS2, SLC46A3, OAT, GBA3, TINAG, PLS1, PRR15L, GUCA2B, KHK, TMEM82, ATP1A1, GPX2, RP11-77K12.7, PCK1, HSD11B2, CKMT1A, AOC1, CES3, PRAP1, GPA33, UGT1A10, PPP1R14D, MTTP, GBP3,
CAPN9, DQX1, ACE, IL22RA1, CEACAM5, SLC1A1, SLC15A1, SPINT1, TMC4, SLC5A1, CYP4F12, CLDN3, SLC9A2, SLC5A12, IGHA2, ZG16, DPEP1, ACE2, MTMR11, LGALS2, ENTPD8, CCL25, CCDC68, SI, AGPAT2,
LRRC19, ANO9, CAPN5, APOBEC1, B3GNT3, ATP8B1, TBX10, CANT1, ENPEP, MUC13, TFF3, RAPGEFL1, SLC51B, MAOA, EPB41L4B, CA7, NR1H4, GPR160, CLDN7, ADGRG7, NOX1, FABP2, MGAT4B, SLC10A2, MEP1B,
MS4A10, CEACAM7, XPNPEP2, FABP1, CDC42EP5, NAT2, ABCG2, CPO, PHGR1, CDX1, ANPEP, MYO1A, C1orf115, ELF3, SLC3A1, IGHV3-74, NR3C2, SLC26A2, HKDC1, TMIGD1, NLRP6, VIL1, SEMA4G, MYO5B, TMEM45B,
SLC23A1, HHLA2, FCGBP, DMBT1, VDR, SLC13A2, FABP6, NXPE4, SLC9A3, SOWAHA, REG4, SDCBP2, LYPD8, NEURL1B, FAM3D, PRR15, OTOP2, ARHGEF16, KRT20, CDHR5, HEPH, BTNL8, CLDN23, CCL11
